# PMC7254050 F5

Organism: Homo sapiens
Source: Enrichr library PFOCR Pathways 2023
Set type: genes read from a pathway figure of a published paper
Resource: https://pfocr.wikipathways.org/

Genes (10):
- ACTB (actin beta)
- ACTG1 (actin gamma 1)
- ACTRT1 (actin related protein T1)
- HYAL2 (hyaluronidase 2)
- LASP1 (LIM and SH3 protein 1)
- MYH9 (myosin heavy chain 9)
- PLP2 (proteolipid protein 2)
- POTEF (POTE ankyrin domain family member F)
- TGFB1 (transforming growth factor beta 1)
- VCL (vinculin)

Study: PMC7254050
